# DDOST

Organism: Homo sapiens
Source: miEAA, miRTarBase mature

microRNAs (16):
hsa-miR-532-3p, hsa-miR-2116-3p, hsa-miR-30c-5p, hsa-miR-548at-5p, hsa-let-7i-5p, hsa-miR-324-3p, hsa-miR-382-5p, hsa-miR-1227-3p, hsa-miR-4257, hsa-miR-4684-3p, hsa-miR-188-3p, hsa-miR-150-5p, hsa-miR-4713-5p, hsa-miR-550b-2-5p, hsa-miR-561-3p, hsa-miR-192-5p
